adult lateral horn neuron
Drosophila melanogaster, Alliance of Genome Resources curated wild-type expression

Adult neuron that has dendritic arbors in the lateral horn (including local neurons). Many of these receive olfactory input from antennal lobe projection neurons.

Identifier: FBbt:00048293
Synonyms: LHN
Parent terms: is a adult neuron
Child terms with annotated genes: adult CSD interneuron (2); DN1a neuron (9); adult lateral horn output neuron (1); adult fruitless aSP-k neuron (1); adult fruitless aSP-g (female) neuron (3); adult fruitless aSP-f (male) neuron (2)

Genes expressed here (1):
- VGlut (Vesicular glutamate transporter): (adult stage, in situ reporter) PMID:30653496

Further genes annotated to more specific terms (15):
- CCHa1 (CCHamide-1)
- Clk (Clock)
- cry (cryptochrome)
- EcR (Ecdysone receptor)
- FMRFa (FMRFamide)
- fru (fruitless)
- Gfrl (Glial cell line-derived neurotrophic family receptor-like)
- Nplp1 (Neuropeptide-like precursor 1)
- Pdfr (Pigment-dispersing factor receptor)
- per (period)
- ple (pale)
- SerT (Serotonin transporter)
- tim (timeless)
- Tk (Tachykinin)
- tsh (teashirt)
